craniotubular dysplasia Ikegawa type
Mus musculus, Alliance of Genome Resources disease annotations

A craniodiaphyseal dysplasia characterized by childhood-onset short stature in association with macrocephaly, dolichocephaly, or prominent forehead that has material basis in homozygous or compound heterozygous mutation in the TMEM53 gene on chromosome 1p34.1.

Identifier: DOID:0112340
Synonyms: CTDI; TMEM53-RELATED CRANIOTUBULAR DYSPLASIA
Parent terms: is a autosomal recessive disease; is a craniodiaphyseal dysplasia
Evidence codes: IEA electronic annotation; TAS traceable author statement

Associated genes (1):
- Tmem53 (transmembrane protein 53): implicated, TAS (Tmem53<em1Ikeg>) PMID:33824347 | implicated via orthology, IEA based on TMEM53 (Hsa)
